Mex-3 RNA binding family (MEX3)
Homo sapiens, HGNC gene groups

The MEX3 family encode proteins that contain two heterogeneous nuclear ribonucleoprotein K homology (KH) domains and one carboxy-terminal RING finger module. They are phosphoproteins that bind RNA through their KH domains and shuttle between the nucleus and the cytoplasm via the CRM1-dependent export pathway. They show differential localization to cytosolic foci identified as sites of mRNA storage, translation regulation and degradation. The genes were named based on homology to the C. elegans Mex-3 gene. References: PMID:17267406.

Identifier: HGNC group 3805

Members (4):
MEX3D MEX3B MEX3C MEX3A
